Physiological Factors R-HSA-5578768
Homo sapiens, Enrichr library Reactome 2022

Set type: genes taking part in a curated pathway
Resource: https://reactome.org/download-data

Genes (14):
KAT2B, NPRL2, GATA4, TBX5, NPR1, HIPK1, MMP12, WWTR1, HIPK2, NKX2-5, CES1, NPPC, CORIN, NPPA
